Gene list: synaptic growth at neuromuscular junction (GO:0051124)
Species: Drosophila melanogaster
Database: FlyEnrichr library GO Biological Process GeneRIF
Set type: genes linked to the term through PubMed papers that mention both

Genes (19):
GluRIIB, Strip, Notum, hiw, cher, Nrx-1, wg, GluRIIA, MAN1, scrib, Pak, Khc-73, tkv, Acsl, Esyt2, Nlg4, pix, myo, hpo
